Organism: Homo sapiens
Source: GenCC gene-disease validity submissions

Genes (1):
- JAG1 (jagged canonical Notch ligand 1): limited (autosomal dominant, Ambry Genetics); strong (autosomal dominant, Labcorp Genetics (formerly Invitae)) PMID:32065591; strong (autosomal dominant, PanelApp Australia) PMID:25707699 PMID:32065591

Disease: Charcot-Marie-Tooth disease, axonal, Type 2HH
Identifier: MONDO:0030458
